# Creb1 (cAMP responsive element binding protein 1)

Organism: Rattus norvegicus
Source: ChIP-Atlas target genes
Method: ChIP-seq peaks within 1 kb of the transcription start site, averaged over public experiments; at most 1,000 genes are listed

Genes ranked by mean peak score (999):
Rrp1, Rpl9, Lias, Dynlt2, Nup153, Zng1a, Rps6kb2, Ppil4, Mrm3, Glod4, Wdr74, Noc4l, Ddx51, Psmb2, Ess2, Zfpl1, Cdca5, Cwc25, Iscu, Rrm1, Prkrip1, Rce1, Med27, Bod1, Zfand2a,
Proser1, Trap1, Tubgcp6, Tut1, Orc5, Clpb, Eprs1, Rps3, RT1-CE5, Sart3, Skic8, Atp9b, Sptlc1, Uqcc4, Abcf2, Bdp1, Vps37b, Gtf2h3, Eif2b1, Rnps1, Rmdn3, Ssna1, Anapc2, Secisbp2, Erlin2,
Xpnpep3, St13, Magohb, Ccdc124, Gle1, Ncaph2, Lmf2, Rnf20, Timm44, Emc7, Ppwd1, Cenpk, Tbck, Aimp1, Pwp1, Ubr4, Rpl18, Dnajc30, Bud23, Tbl3, Phf7, Bap1, Rnf166, Ctu2, Mrpl4,
Nelfa, Zcrb1, Pphln1, Whr1, Dxo, Mapkapk5, Tfip11, Pum3, Cct4, Chlsn, Unc50, Coa5, Smndc1, Srrd, Emc3, Wdr4, Esyt2, Pabir1, Ndel1, Slc35e1, Zc3h3, Slc71a2, Morf4l1, Ift52, Ranbp6,
Lmbr1, Smu1, Rfc4, Fdxr, Guf1, Ddx27, Wdr45b, Tyw2, Xab2, Pet100, Mettl25, Ccdc59, Nop9, Dhrs1, Ranbp2, Wdr70, Mrpl49, Fau, Sde2, Sap30bp, Recql5, Abt1, Fam149b1, Wdr53, Brca2,
Thumpd1, Bet1, Cnot1, Caap1, Utp15, Ankra2, Triap1, Xrcc2, Tfpt, Prpf31, Dus2, Ddx28, Clptm1l, Znrd2, Ddx19b, Ndufv1, Twf1, Acad9, Naa40, Gtpbp10, Gemin6, Rpp14, Exosc7, Acox3, Cops8,
Rtf2, Rbm22, Zfp653, Tmem203, Ndor1, Magoh, Dhx33, Eif4a3, Trmt44, Gtpbp2, Rpl24, Tpr, Nphp1, Gatc, Fbxw2, Pop4, Ppp4r3a, Cox18, Tgfbrap1, Tslig2, Chmp1b, Scfd2, Senp2, Slc25a3, Cenpq,
Snf8, Akirin1, Dhx40, Ccdc86, Airim, Cdca8, Nolc1, Safb2, Safb, Smpd4, Isy1, Tmem147, Snu13, Kxd1, Ncbp2, Tysnd1, Cmtr1, Faf1, Rnf141, Irgq, Med20, Bysl, C18h18orf32, Mrpl12, Mrpl2,
Klc4, Tmem39a, Kptn, Lonp1, Vps72, Nat10, Pom121, Cox14, Vps37a, Cnot7, Polr1h, C4h2orf42, Larp7, Ing4, Purb, Rft1, Ccdc17, Aptx, Pskh1, Usp20, C3h9orf78, Bloc1s4, Supv3l1, RGD1311745, Kif15,
Adat1, Mrps17, Mettl14, Ndufb2, Spsb3, Nubp2, Anapc10, Abce1, Ccna2, Dimt1, Mob2, Gphra, Hnrnpdl, Fahd2a, Slc25a16, RT1-A2, Elp5, Ctdnep1, Rpl34, Pik3c3, Mterf1, Ndufb6, Ppig, RT1-CE7, RT1-CE11,
Elp1, Thoc1, Mettl25b, Isg20l2, Phb2, Emg1, Med6, Uqcrfs1, Fdxacb1, Nfx1, Gtf2h5, Mrpl55, Cwf19l1, Srpra, Rbm42, Fmc1, Rprd1b, Cbr4, Nsmce2, Ddx23, Bloc1s5, Ubac1, Nup42, Eif3d, Ddx49,
Cope, Enoph1, Erg28, Rpl23, Dnajb11, Rab5if, Ndufa10, Brf2, Coq2, Gpkow, Mdh1b, Grwd1, Cycs, Tbp, Fyco1, Ccnt1, Ap5s1, Phf5a, Aco2, Cox8a, Polr1f, Sil1, C1d, Taf11, Bloc1s6,
Hps5, Gtf2h1, Tsfm, Rbm18, Mrrf, Sf3b5, Zfyve27, Cdk11b, Gar1, Dnajb12, Guk1, Sik1, Ergic2, Cenpw, Trnt1, Tpm4, Mpp1, Vps18, Slc35b1, Ppp6r3, Cxxc1, Galnt11, Uchl5, Ro60, Ppp2r3b,
Pprc1, Tmem183a, Arhgef7, Mecr, B2m, Ing3, Fbxw9, Trub1, Plaa, Gan, Josd2, Cdk10, Rnh1, Ppp1r12c, Ap2b1, Skic2, Nelfe, Amd1, Setd3, Ccnk, Ccnt2, Dgcr6, Trmt10a, Tpt1, Usp8,
Spag9, Nsmce3, Ndufb5, Mrpl47, Pelp1, Recql4, Lrrc14, Rbfa, Exosc9, Brms1, Nup155, Yy1, Lsm2, Pinx1, Polr2k, Rbm8a, Atg5, U2af1, Rps13, RT1-A1, Cdadc1, Slc30a9, Usp14, Necap1, Nufip1,
Gpalpp1, Zfp263, Efcab14, Osbpl8, Ahcyl1, Sbds, Cabyr, Ppp2r2d, Rpl13a, Pfas, C10h5orf15, Nipa2, Nop53, Stx18, Rad51c, Atg16l1, Dgat1, Crem, Abhd16a, Coq5, Dcaf1, Nras, Prkacb, Hint3, Sult4a1,
Nop14, Grk4, Lekr1, Klhl7, Vmp1, Ptrh2, Tubb2a, Dus4l, Zswim7, Ttc19, Osbp, Prkab1, Rfc3, Timm10b, Arfip2, Dvl1, Mmachc, Ccdc163, Gps2, Cinp, Zbtb11, Gtf2h2, Clstn3, Supt4h1, Tra2a,
Rbks, Babam2, Cep78, Trmt61a, Coq7, Senp3, Pak1ip1, Gtf2f1, Psenen, U2af1l4, Sec23b, Clcn3, Hspe1, Hspd1, Odf2l, Pcid2, Cul4a, Oxnad1, Dph3, Letm2, Tubgcp3, Slc25a38, Skp1, Spata7, Tmed2,
Lrrc8a, C5h1orf174, Tpp1, Chuk, Snrpg, RT1-CE16, Tmem230, N4bp1, Camlg, Tbc1d7, Dguok, Mbip, Fkbpl, Styxl1, Mdh2, Troap, Naf1, Ddx52, Crk, Thap4, Psmd3, Prmt9, Uba52, Ube2h, RT1-A3,
Nars1, Rdm1, Man1b1, Adpgk, Trmt2a, Ranbp1, Top2b, Pcbp2, Opa3, Josd1, Cops5, Gtf3c2, Ulk2, Nutf2, Rap2a, Pan2, Dhx36, RT1-Db1, Psme3, Rpl13, Zfp511, Ubxn4, Zc3h13, Rpl31, Chchd6,
Rnaseh1, Usp38, Agbl5, Mvk, Otud6b, Zbtb21, Eif3c, Gnl2, Rfx1, Dctn2, Mafk, Lmbrd1, Dnaaf19, Prcc, Ttc1, Tmem127, Ciao1, Coq9, Ciapin1, Mrpl16, Btrc, Taf9, Rad17, Ak6, Stk16,
Glb1l, Mkrn2, Csnk1g2, Tfcp2, Lancl2, Emc4, Nbr1, Brca1, Tmem237, Calcoco1, Daxx, Rps27, Rpusd2, Nop58, Gosr2, Gtf3c6, Rpl21, Ctdp1, Arsl, C9orf72, Dnttip1, C1h11orf58, Rpl37a, Tcof1, Mrps23,
Tmem222, Prkag1, Tln1, Creb3, Rgl2, Afg3l1, Smim14, Zfp593, Taf10, Mmgt1, Ascc3, Chpf, Cstf2t, Cdc37l1, Rita1, Ddx54, Osbpl11, Lrrc59, Ctcf, Cenpn, Nol10, Wdr3, Gdap2, Rfc2, Rfc1,
Lsg1, Tfrc, Gstcd, Sphk2, Dkc1, Ufd1, Cdc45, Tinf2, Rpl27, Golga3, Ywhaz, Ubap2, Xrcc1, Ap1ar, Klc1, Nubpl, Ccnh, Snapc5, Ccp110, Nasp, Nabp1, Wbp2, Polg, Tra2b, Kif11,
Nrbf2, Sod2, Scfd1, Tbc1d17, Akt1s1, Zcchc17, Snrnp40, Crtc2, Ccni, Ube2v2, RT1-M3-1, RT1-DMa, Rnf44, M6pr, Tti2, Tmed9, Pnpla7, Mrpl41, Aftph, Rpl26, Mlf2, Smarcad1, Txnl4a, Naa12, Zfp655,
Ldah, Zfp384, Mrpl21, Ighmbp2, Eif2d, Mrpl24, Smn1, Eif4a1, Asmtl, Akap17a, RT1-CE10, Saraf, Cep55, Slc39a13, Psmb8, Sgf29, Nek1, Trak2, Stradb, Tmem179b, Zbtb49, Lyar, Zer1, Usp36, Elk4,
Lmtk2, Rheb, Prpf6, Eif2b3, Ufsp2, Diablo, Ift172, Sclt1, C2h4orf33, Plk2, Amn1, Nfkbil1, Atp6v1g2, Sox12, Fbxo38, Tsc22d2, Phb1, Psmc4, Uxt, Emc2, Tpd52l2, Rnf7, Prkaca, Cct6a, Zscan21,
Exo1, N4bp2l2, Map9, Cmss1, Krr1, Uspl1, Wdhd1, Socs4, Atl2, Rnmt, Mims1, LOC499584, Rps26, Dhx38, Polb, Dhrs7b, Tia1, Rabl3, Gtf2e1, Srp19, Pdcl3, Cdc14b, Tssc4, Dpp9, Psmb6,
Psmb6l1, Pak1, Tmub2, Rps29, Btg1, Gem, Spcs2, Exosc4, Stau1, Mark3, Dhdds, Yipf6, Tp53inp2, Ints4, Iba57, Zfyve1, Pef1, Snapc1, Txnl1, Dnajc9, Ric8b, Wdr48, Tsnaxip1, Ranbp10, Rpl22l1,
Foxo3, Trmt5, Slc38a6, Bcas2, Psmb10, Ppp4c, Ppp6c, Prkcsh, Odad3, Uqcrq, Appbp2, Selenok, Fos, Atg16l2, Tap1, Psmb9, Pkn2, Idh3b, Cant1, Iws1, Mettl26, Slc25a26, Slc35f5, Trmt112, Prdx5,
Arfgap2, Trmt10c, Ahcyl2, Nr1h2, Cpsf6, Sra1, Por, Ddx56, Phf12, Max, Rplp2, Pmvk, Gapdh, Coq10b, Snapc2, Mbd1, B4galt7, Pgap2, Nup98, LOC679894, Tp53bp1, Glrx5, Zfat, Vipas39, Ahsa1,
Hoxc10, Zbtb7a, Mcm5, Fem1a, Paxx, Cstf3, Htt, Ndufs7, Rpl41, Zfp367, Dnajb6, Zfp846, Vamp1, Vcpip1, Mxd1, Insig1, Atg12, Ap3s1, Sgta, Arl4d, Ppid, Ccdc107, Smc3, Ubl3, Pwp2,
Lta4h, Sar1a, Pdp1, Habp4, Cdc42, Arih1, Faf2, Nudt13, Mapre1, Map3k10, Rab8b, Ptpn23, Hmgcr, Rfx3, Tmem170b, Sidt2, Ndufb9, Vrk1, Ocel1, Terf2, Myl6, LOC685883, Ankrd13a, Ogfod2, Rpa2,
Sympk, Foxa3, Prpf4, Eif1, Cdc26, Srsf6, Zfp330, Stx5, Gbf1, Golga1, Clp1, Crebl2, Rnf113a2, RT1-Ba, Asah1, Poldip3, Map1lc3a, Ppp1r12b, Zfp394, Nifk, Taf13, Ssr3, Poglut2, Cops2, Snx5,
Mgme1, Htatsf1, Uba6, Phf13, Srebf2, Rad23a, Mzt2, C1h6orf120, Vps4b, Dnajb1, Lsm12, Chga, Ssu72, Mtm1, Nr4a1, Lars1, Ube2g2, Ndufaf7, Cebpz, Os9, Pdcd7, Tbcc, Tpm3, Zfp142, Bcs1l,
Cfdp1, Tmem134, Atg101, Hsd17b12, Kif2c, C10h1orf35, Fam91a1, Cd2bp2, Thoc6, Hcfc1r1, Chmp2a, C16h19orf44, Calr3, Atp2b1, Prr3, Gnl1, Gtf3c1, Tspyl1, Maml1, Taf7, Atrip, Tmem218, Mfap1a, Bicd2, Crkl,
Hexim2, Paf1, Med29, Tesk1, Taf2, Nudcd1, Eny2, Oaz1, Nr4a3, Lrrc57, Alkbh3, Ifrd2, Mvb12a, Emc10, Coa7, Dot1l, Zfp598, Map3k7, Gnb2, Isca1, Eif2s2, Cyp51, Adipor1, Nudt19, Lyrm1,
Dcun1d3, Ncln, Rpl28, Kics2, Pcna, Bcl6, Snx16, Strap, Ube2n, Ppm1b, Anapc11, Alyref, Dmtf1, Tmem175, Gak, Cacybp, P2rx4, Uchl1, Snx17, Arb2a, Eif2b4, Zfp438, Pex7, Map3k11, Chek1,
Zfp189, Mrpl50, Bivm, Exoc6b, Golph3, Chkb, Adrm1, Arih2, Fat1, Cln8, Cbx8, Polr3e, Scrib, Men1, Fam185a, Ccdc146, Ppan, Tmem115, Wdpcp, Mdh1, Ilrun, Psmd9, Ghitm, Zfp458, Vps52,
Rps18, Ppp1r15a, Ficd, Cltc, Stoml2, Sft2d1, Lin7c, Thumpd3, Invs, Hspa4, Erp44, Nip7, Cog8, Tfb1m, Kdm5a, Timm21, Osgepl1, Snx27, Dnajc27, Erf, Pin1, Wdr37, Idi1, Flcn
